Gene set: Intrinsic Pathway
Species: Homo sapiens
Database: Harmonizome dataset Reactome Pathways
Set type: pathway
Association: protein-pathway associations from curated pathways
Measurement: association by literature curation

Genes (22):
- A2M (alpha-2-macroglobulin)
- C1QBP (complement C1q binding protein)
- F10 (coagulation factor X)
- F11 (coagulation factor XI)
- F12 (coagulation factor XII)
- F2 (coagulation factor II, thrombin)
- F8 (coagulation factor VIII)
- F9 (coagulation factor IX)
- GP1BA (glycoprotein Ib platelet subunit alpha)
- GP1BB (glycoprotein Ib platelet subunit beta)
- GP5 (glycoprotein V platelet)
- GP9 (glycoprotein IX platelet)
- KLKB1 (kallikrein B1)
- KNG1 (kininogen 1)
- PRCP (prolylcarboxypeptidase)
- PROC (protein C, inactivator of coagulation factors Va and VIIIa)
- SERPINA5 (serpin family A member 5)
- SERPINC1 (serpin family C member 1)
- SERPIND1 (serpin family D member 1)
- SERPINE2 (serpin family E member 2)
- SERPING1 (serpin family G member 1)
- VWF (von Willebrand factor)
